# MyD88-dependent toll-like receptor signaling pathway

Organism: Gallus gallus
Source: Gene Ontology annotations
Aspect: biological process
Evidence codes: IBA biological aspect of ancestor; IEA electronic annotation; NAS non-traceable author statement

A toll-like receptor signaling pathway in which the MyD88 adaptor molecule mediates transduction of the signal. Toll-like receptors directly bind pattern motifs from a variety of microbial sources to initiate an innate immune response.

Genes annotated directly (5):
- TRAF6 (TNF receptor associated factor 6): involved in, NAS PMID:20053507
- TLR4 (toll like receptor 4): involved in, IBA; IEA
- MYD88 (MYD88 innate immune signal transduction adaptor): involved in, NAS PMID:20053507; IEA
- RELA (RELA proto-oncogene, NF-kB subunit): involved in, NAS PMID:20053507
- HSPD1 (heat shock protein family D (Hsp60) member 1): involved in, IEA

Identifier: GO:0002755
Synonyms: MyD88-dependent TLR signaling pathway; MyD88-dependent toll-like receptor signalling pathway
Parent terms: is a toll-like receptor signaling pathway
